RNF217-AS1
Homo sapiens, Enrichr library lncHUB lncRNA Co-Expression

Set type: genes whose expression correlates most with the named gene across public RNA-seq samples
Resource: https://amp.pharm.mssm.edu/lnchub/

Genes (100):
- SACK1G (scaffolding CK1 anchoring protein G)
- BICD2 (BICD cargo adaptor 2)
- TENM2 (teneurin transmembrane protein 2)
- FAT2 (FAT atypical cadherin 2)
- PHLDB2 (pleckstrin homology like domain family B member 2)
- DUSP7 (dual specificity phosphatase 7)
- TPD52L1 (TPD52 like 1)
- TRIM16 (tripartite motif containing 16)
- CERS3 (ceramide synthase 3)
- TMTC3 (transmembrane O-mannosyltransferase targeting cadherins 3)
- G6PD (glucose-6-phosphate dehydrogenase)
- ATP11B (ATPase phospholipid transporting 11B (putative))
- KRT17 (keratin 17)
- ME1 (malic enzyme 1)
- TRIM7 (tripartite motif containing 7)
- ABCC5 (ATP binding cassette subfamily C member 5)
- PERP (p53 apoptosis effector related to PMP22)
- SLC7A11 (solute carrier family 7 member 11)
- MAPKBP1 (mitogen-activated protein kinase binding protein 1)
- SERPINB5 (serpin family B member 5)
- FZD6 (frizzled class receptor 6)
- CLCA2 (chloride channel accessory 2)
- CLIP4 (CAP-Gly domain containing linker protein family member 4)
- PKP1 (plakophilin 1)
- ACAP2 (ArfGAP with coiled-coil, ankyrin repeat and PH domains 2)
- PARD6G (par-6 family cell polarity regulator gamma)
- CLIP1 (CAP-Gly domain containing linker protein 1)
- PANX2 (pannexin 2)
- PTHLH (parathyroid hormone like hormone)
- RNF168 (ring finger protein 168)
- KRT5 (keratin 5)
- SLC20A2 (solute carrier family 20 member 2)
- EIF4G1 (eukaryotic translation initiation factor 4 gamma 1)
- MARK1 (microtubule affinity regulating kinase 1)
- GCLM (glutamate-cysteine ligase modifier subunit)
- FANCE (FA complementation group E)
- CYP4F11 (cytochrome P450 family 4 subfamily F member 11)
- LRP12 (LDL receptor related protein 12)
- FYTTD1 (forty-two-three domain containing 1)
- ARHGEF5 (Rho guanine nucleotide exchange factor 5)
- DSG3 (desmoglein 3)
- EXOC6B (exocyst complex component 6B)
- ARTN (artemin)
- ADAM23 (ADAM metallopeptidase domain 23)
- LTB4R2 (leukotriene B4 receptor 2)
- KPNA4 (karyopherin subunit alpha 4)
- FHIP1A (FHF complex subunit HOOK interacting protein 1A)
- DSP (desmoplakin)
- PPP1R14C (protein phosphatase 1 regulatory inhibitor subunit 14C)
- AHNAK2 (AHNAK nucleoprotein 2)
- AKR1C1 (aldo-keto reductase family 1 member C1)
- SACK1B (scaffolding CK1 anchoring protein B)
- SRXN1 (sulfiredoxin 1)
- GJB5 (gap junction protein beta 5)
- CCDC190 (coiled-coil domain containing 190)
- DUOXA1 (dual oxidase maturation factor 1)
- MAPK6 (mitogen-activated protein kinase 6)
- ABCC1 (ATP binding cassette subfamily C member 1 (ABCC1 blood group))
- GCLC (glutamate-cysteine ligase catalytic subunit)
- ATP1B3 (ATPase Na+/K+ transporting subunit beta 3)
- MICALL1 (MICAL like 1)
- TRIM29 (tripartite motif containing 29)
- SEPTIN10 (septin 10)
- ADAM17 (ADAM metallopeptidase domain 17)
- FOXE1 (forkhead box E1)
- B3GALNT2 (beta-1,3-N-acetylgalactosaminyltransferase 2)
- COL7A1 (collagen type VII alpha 1 chain)
- NFE2L2 (NFE2 like bZIP transcription factor 2)
- HAS3 (hyaluronan synthase 3)
- ABTB3 (ankyrin repeat and BTB domain containing 3)
- GPC1 (glypican 1)
- DHX36 (DEAH-box helicase 36)
- DENND2C (DENN domain containing 2C)
- ABCA13 (ATP binding cassette subfamily A member 13)
- DUOX1 (dual oxidase 1)
- DLG1 (discs large MAGUK scaffold protein 1)
- TP63 (tumor protein p63)
- BNC1 (basonuclin zinc finger protein 1)
- NECTIN1 (nectin cell adhesion molecule 1)
- RNF217 (ring finger protein 217)
- ULBP3 (UL16 binding protein 3)
- ULBP2 (UL16 binding protein 2)
- CFAP251 (cilia and flagella associated protein 251)
- CD109 (CD109 molecule)
- PGD (phosphogluconate dehydrogenase)
- PCYT1A (phosphate cytidylyltransferase 1A, choline)
- PRRG4 (proline rich and Gla domain 4)
- SOWAHC (sosondowah ankyrin repeat domain family member C)
- WNT5A (Wnt family member 5A)
- PSMD2 (proteasome 26S subunit ubiquitin receptor, non-ATPase 2)
- TBC1D2 (TBC1 domain family member 2)
- RAET1L (retinoic acid early transcript 1L)
- ADH7 (alcohol dehydrogenase 7 (class IV), mu or sigma polypeptide)
- KRT6A (keratin 6A)
- AKR1B10 (aldo-keto reductase family 1 member B10)
- DSC3 (desmocollin 3)
- UBXN7 (UBX domain protein 7)
- SLC2A1 (solute carrier family 2 member 1)
- TRIM16L (tripartite motif containing 16 like (pseudogene))
- ZBTB7C (zinc finger and BTB domain containing 7C)
